Organism: Homo sapiens
Source: Probes & Drugs

Targets (4):
- PTPN2 (protein tyrosine phosphatase non-receptor type 2): biochemical pActivity 5.0
- PRKCA (protein kinase C alpha): biochemical pActivity 4.04
- CHRM1 (cholinergic receptor muscarinic 1): modulator; biochemical pActivity 5.13; cellular pActivity 6.87
- HTR7 (5-hydroxytryptamine receptor 7): biochemical pActivity 5.0

Compound: MSD-M1PAM
